Organism: Xenopus tropicalis
Source: Alliance of Genome Resources disease annotations
Evidence codes: IEA electronic annotation

Associated genes (1):
- vcp (valosin containing protein): implicated via orthology, IEA based on CDC48 (Sce), VCP (Hsa)

Disease: Charcot-Marie-Tooth disease type 2Y
A Charcot-Marie-Tooth disease type 2 that has material basis in heterozygous mutation in the VCP gene on chromosome 9p13.
Identifier: DOID:0110168
Synonyms: autosomal dominant axonal Charcot-Marie-Tooth type 2Y; autosomal dominant Charcot-Marie-Tooth disease type 2 due to VCP mutation; CHARCOT-MARIE-TOOTH DISEASE, AXONAL, AUTOSOMAL DOMINANT, TYPE 2Y; Charcot-Marie-Tooth Disease, Axonal, Type 2Y; Charcot-Marie-Tooth neuropathy type 2Y; CMT2 due to VCP mutation
Parent terms: is a Charcot-Marie-Tooth disease type 2; is a autosomal dominant disease
